Organism: Escherichia coli K-12
Source: Gene Ontology annotations
Aspect: biological process
Evidence codes: IBA biological aspect of ancestor

Genes annotated directly (1):
- tpiA (triose-phosphate isomerase): involved in, IBA

GO term: glyceraldehyde-3-phosphate biosynthetic process
The chemical reactions and pathways resulting in the formation of glyceraldehyde-3-phosphate, an important intermediate in glycolysis.
Identifier: GO:0046166
Synonyms: glyceraldehyde 3-phosphate biosynthesis; glyceraldehyde 3-phosphate biosynthetic process; glyceraldehyde-3-phosphate anabolism; glyceraldehyde-3-phosphate biosynthesis; glyceraldehyde-3-phosphate formation; glyceraldehyde-3-phosphate synthesis
Parent terms: is a glyceraldehyde-3-phosphate metabolic process; is a aldehyde biosynthetic process; is a organophosphate biosynthetic process; is a carbohydrate derivative biosynthetic process
